GO term: positive regulation of collagen fibril organization
Species: Mus musculus
Database: Gene Ontology annotations
Description: Any process that activates or increases the frequency, rate or extent of collagen fibril organization.
Identifier: GO:1904028
Synonyms: positive regulation of collagen fibril organisation; positive regulation of fibrillar collagen organization; up regulation of collagen fibril organisation; up regulation of collagen fibril organization; up regulation of fibrillar collagen organization; up-regulation of collagen fibril organisation
Parent terms: is a positive regulation of extracellular matrix organization; is a regulation of collagen fibril organization
Regulates: positively regulates collagen fibril organization
Aspect: biological process
Evidence codes: IEA electronic annotation; IMP mutant phenotype; ISO sequence orthology; ISS sequence or structural similarity

Genes annotated directly (4):
- Efemp2 (epidermal growth factor-containing fibulin-like extracellular matrix protein 2): involved in, IMP PMID:26178373; IMP PMID:26220971; IMP PMID:26711913
- Rb1 (RB transcriptional corepressor 1): involved in, IMP (occurs in aortic valve leaflet; part of aortic valve morphogenesis) PMID:29304157
- Colgalt1 (collagen beta(1-O)galactosyltransferase 1): involved in, ISS; IEA; ISO
- Tnxb (tenascin XB): involved in, IEA
